GSK1713088A
Homo sapiens, DSigDB

Evidence: kinase inhibitor profiling, GSK panel

Targets (3):
- INSR (insulin receptor): 12.05% of control activity at 1uM
- PTK2B (protein tyrosine kinase 2 beta): 7.63% of control activity at 1uM
- IGF1R (insulin like growth factor 1 receptor): 8.24% of control activity at 1uM
